Curated Gene Ontology annotations of one organism
Evidence codes: EXP inferred from experiment; ISS sequence or structural similarity

L-tryptophan 2,3-dioxygenase activity (molecular function, GO:0004833)
- kynA (Tryptophan 2,3-dioxygenase): enables, ISS

barbiturase activity (molecular function, GO:0047694)
- Noca_1505 (Barbiturase 1): enables, EXP PMID:28235873

heme binding (molecular function, GO:0020037)
- kynA: enables, ISS

Organism: Nocardioides sp. JS614
